Organism: Homo sapiens
Source: Harmonizome dataset GeneRIF Biological Term Annotations
Set type: biological term
Association: gene-biological term associations from literature-supported statements describing functions of genes
Measurement: association by literature curation

Genes (7):
- AICDA (activation induced cytidine deaminase)
- CASP3 (caspase 3)
- CLTC (clathrin heavy chain)
- MIR155 (microRNA 155)
- MIR155HG (MIR155 host gene)
- MS4A1 (membrane spanning 4-domains A1)
- ORM1 (orosomucoid 1)

Gene list: ramos
Ramos cell line is an EBV-negative, HLA class 1 positive B-lymphoblastoid cell line derived from a Burkitt lymphoma (Experimental Factor Ontology, EFO_0002077)
